Organism: Homo sapiens
Source: miEAA, GO Annotations indirect mature

microRNAs (107):
hsa-let-7b-5p, hsa-let-7d-5p, hsa-miR-1-3p, hsa-miR-101-3p, hsa-miR-10a-5p, hsa-miR-1200, hsa-miR-122-5p, hsa-miR-1229-3p, hsa-miR-1236-3p, hsa-miR-127-3p, hsa-miR-127-5p, hsa-miR-1289, hsa-miR-129-5p, hsa-miR-1303, hsa-miR-130b-5p, hsa-miR-136-5p, hsa-miR-142-3p, hsa-miR-150-5p, hsa-miR-183-3p, hsa-miR-1910-5p, hsa-miR-192-3p, hsa-miR-2116-3p, hsa-miR-216b-3p, hsa-miR-223-3p, hsa-miR-2682-3p,
hsa-miR-3115, hsa-miR-3135b, hsa-miR-3137, hsa-miR-3140-5p, hsa-miR-3152-5p, hsa-miR-3198, hsa-miR-331-3p, hsa-miR-335-5p, hsa-miR-361-5p, hsa-miR-3652, hsa-miR-3672, hsa-miR-378a-5p, hsa-miR-3928-5p, hsa-miR-3945, hsa-miR-423-3p, hsa-miR-4252, hsa-miR-4253, hsa-miR-4276, hsa-miR-4294, hsa-miR-4309, hsa-miR-431-5p, hsa-miR-4430, hsa-miR-4452, hsa-miR-4496, hsa-miR-4524a-3p,
hsa-miR-4534, hsa-miR-455-3p, hsa-miR-4635, hsa-miR-4697-3p, hsa-miR-4704-3p, hsa-miR-4713-5p, hsa-miR-4731-5p, hsa-miR-4738-3p, hsa-miR-4753-3p, hsa-miR-4797-5p, hsa-miR-5007-5p, hsa-miR-500b-3p, hsa-miR-504-3p, hsa-miR-505-3p, hsa-miR-512-3p, hsa-miR-5189-3p, hsa-miR-5190, hsa-miR-532-3p, hsa-miR-5589-5p, hsa-miR-5691, hsa-miR-5698, hsa-miR-5700, hsa-miR-582-5p, hsa-miR-603, hsa-miR-619-5p,
hsa-miR-6506-5p, hsa-miR-6511a-3p, hsa-miR-6511b-3p, hsa-miR-6514-5p, hsa-miR-6758-5p, hsa-miR-6778-3p, hsa-miR-6781-3p, hsa-miR-6784-3p, hsa-miR-6801-3p, hsa-miR-6802-3p, hsa-miR-6805-3p, hsa-miR-6806-3p, hsa-miR-6807-5p, hsa-miR-6810-3p, hsa-miR-6817-3p, hsa-miR-6818-3p, hsa-miR-6836-3p, hsa-miR-6843-3p, hsa-miR-6848-3p, hsa-miR-6856-5p, hsa-miR-6862-3p, hsa-miR-6862-5p, hsa-miR-6864-3p, hsa-miR-6873-3p, hsa-miR-7110-3p,
hsa-miR-8055, hsa-miR-8082, hsa-miR-8485, hsa-miR-877-3p, hsa-miR-924, hsa-miR-93-5p, hsa-miR-99b-5p

microRNA set: xenophagy (GO:0098792)
